mitotic spindle checkpoint (GO:0071174)
Saccharomyces cerevisiae, YeastEnrichr library GO Biological Process 2018

Set type: genes annotated to a Gene Ontology biological process

Genes (39):
BUB2, PPH22, CTF3, LTE1, CHL4, BIM1, PPH21, GLC7, CTF19, BUB1, BUB3, DMA2, YPI1, BFA1, ARP1, MLP1, GAC1, ULP2, SPC72, RTS1, SGO1, CEP3, TEM1, SPC105, MPS1,
IBD2, MAD1, DMA1, MLP2, MAD3, BUD2, CDC20, MAD2, KAR9, DSL1, BMH1, BIR1, TPD3, KIN4
